Compounds and their targets, Probes & Drugs
Organism: Homo sapiens
Each line gives the genes, then the name.

PPARD (biochemical pActivity 10.99); ADORA3 (cellular pActivity 8.5) -> LJ-2698
PPARD (biochemical pActivity 4.52); PPARG (biochemical pActivity 4.52); PPARA (biochemical pActivity 4.52) -> Docosanoic acid
PPARD (biochemical pActivity 5.28); PPARG (agonist; biochemical pActivity 8.0; cellular pActivity 8.4); PPARA (agonist; biochemical pActivity 7.55; cellular pActivity 8.05) -> LY-510929
PPARD (biochemical pActivity 5.4); PPARG (biochemical pActivity 5.86); PPARA (agonist; biochemical pActivity 9.0; cellular pActivity 9.0; drug target) -> pemafibrate
PPARD (biochemical pActivity 5.72); PPARA (agonist, modulator; biochemical pActivity 5.57; cellular pActivity 5.55; drug target); PPARG (modulator; biochemical pActivity 7.47; cellular pActivity 6.4) -> NAVEGLITAZAR
PPARD (biochemical pActivity 6.0; cellular pActivity 5.58); PPARG (cellular pActivity 5.01); PPARA (agonist; biochemical pActivity 7.92; cellular pActivity 8.0; drug target) -> GW-590735
PPARD (biochemical pActivity 6.65; cellular pActivity 6.3); PPARA (biochemical pActivity 6.95; cellular pActivity 8.1); PPARG (biochemical pActivity 7.3; cellular pActivity 7.16) -> CAY10573
PPARD (biochemical pActivity 7.02; cellular pActivity 8.0); PPARA (biochemical pActivity 6.3; cellular pActivity 7.85); PPARG (biochemical pActivity 6.82; cellular pActivity 6.64) -> PD006152
PPARD (biochemical pActivity 7.46; cellular pActivity 5.75) -> DG-172
PPARD (biochemical pActivity 7.8; cellular pActivity 7.96) -> PD129009
PPARD (biochemical pActivity 7.92; cellular pActivity 7.77) -> PD129011
PPARD (biochemical pActivity 8.0; cellular pActivity 8.15) -> PD129008
PPARD (biochemical pActivity 8.82) -> KD-3010
PPARD (cellular pActivity 6.95) -> Diethyl 2-hydroxyethylphosphonate
PPARD (cellular pActivity 7.16) -> PD129012
PPARD (cellular pActivity 7.28) -> CAY10592
PPARD (cellular pActivity 7.77) -> PD084720
PPARD (cellular pActivity 7.92); PPARA (cellular pActivity 8.0); PPARG (cellular pActivity 5.72) -> PD006135
PPARD (cellular pActivity 8.47) -> MBX-8025 (sodium salt)
PPARD (cellular pActivity 8.52) -> BAY-244
PPARD (covalent) -> PD138833
PPARD (covalent) -> PD139889
PPARD (covalent) -> PD139890
PPARD (covalent) -> PD139892
PPARD (covalent; biochemical pActivity 5.0; cellular pActivity 5.0) -> CC618
PPARD (covalent; biochemical pActivity 5.9) -> PD139891
PPARD (covalent; biochemical pActivity 6.0) -> PD139898
PPARD (covalent; biochemical pActivity 6.0; cellular pActivity 6.9) -> GSK3787
PPARD (covalent; biochemical pActivity 6.5; cellular pActivity 6.7) -> PD139897
PPARD (covalent; biochemical pActivity 6.7; cellular pActivity 6.6) -> PD139899
PPARD (covalent; biochemical pActivity 6.8; cellular pActivity 6.7) -> PD139896
PPARD (covalent; biochemical pActivity 6.9; cellular pActivity 6.6) -> PD139894
PPARD (covalent; biochemical pActivity 6.9; cellular pActivity 6.6) -> PD139895
PPARD (covalent; biochemical pActivity 7.0) -> PD139900
PPARD (covalent; biochemical pActivity 7.3; cellular pActivity 7.1) -> PD139893
PPARG (activator; covalent) -> PD004579
PPARG (activator; covalent) -> PD194747
PPARG (activator; covalent) -> PD194749
PPARG (activator; covalent) -> PD195153
PPARG (activator; covalent) -> PD195154
